Organism: Homo sapiens
Source: Enrichr library DisGeNET
Set type: genes associated with a disease
Resource: https://www.disgenet.org

Genes (27):
APC, B2M, BMPR1B, CCDC8, CHST3, COL2A1, CUL7, DHODH, EXT1, EXT2, FGF10, FGFR2, FGFR3, GDF5, IHH, JAG1, LRP4, OBSL1, PDE4D, PIGT, PRKAR1A, RECQL4, RPL26, SALL4, SHOX,
TBX3, ZBTB16

Gene set: Short ulnae
